GTPase activating protein binding (GO:0032794)
Homo sapiens, miEAA, GO Annotations indirect mature

microRNAs (318):
hsa-miR-6895-3p, hsa-miR-6731-5p, hsa-miR-1-3p, hsa-miR-6753-5p, hsa-miR-7843-3p, hsa-miR-20b-5p, hsa-miR-526b-3p, hsa-let-7g-5p, hsa-miR-3915, hsa-miR-296-5p, hsa-miR-4510, hsa-miR-17-3p, hsa-miR-544a, hsa-miR-3689d, hsa-miR-4659a-3p, hsa-miR-765, hsa-miR-6499-3p, hsa-miR-421, hsa-miR-4421, hsa-miR-3120-5p, hsa-miR-95-5p, hsa-miR-4525, hsa-miR-6818-3p, hsa-miR-224-5p, hsa-miR-4433a-3p,
hsa-miR-548at-3p, hsa-miR-373-5p, hsa-miR-6888-3p, hsa-miR-199a-5p, hsa-miR-492, hsa-miR-200b-3p, hsa-miR-140-3p, hsa-miR-147a, hsa-miR-4665-5p, hsa-miR-6817-3p, hsa-miR-136-5p, hsa-miR-1324, hsa-miR-4796-3p, hsa-miR-6809-3p, hsa-miR-942-5p, hsa-miR-650, hsa-miR-4725-3p, hsa-miR-6779-3p, hsa-miR-6871-5p, hsa-miR-6079, hsa-miR-3928-3p, hsa-miR-7112-3p, hsa-miR-1273h-5p, hsa-miR-4689, hsa-miR-1908-5p,
hsa-miR-4257, hsa-miR-564, hsa-miR-4509, hsa-miR-6870-3p, hsa-miR-302c-5p, hsa-miR-6785-5p, hsa-miR-29a-3p, hsa-miR-4659b-3p, hsa-miR-4306, hsa-miR-6880-5p, hsa-miR-6515-3p, hsa-miR-4453, hsa-miR-1285-3p, hsa-miR-6779-5p, hsa-miR-106a-5p, hsa-miR-363-5p, hsa-miR-7110-3p, hsa-miR-4635, hsa-miR-583, hsa-miR-3916, hsa-miR-127-5p, hsa-miR-519b-3p, hsa-miR-3689c, hsa-miR-6754-3p, hsa-miR-211-3p,
hsa-miR-30c-5p, hsa-miR-873-5p, hsa-miR-616-5p, hsa-miR-365a-3p, hsa-miR-5703, hsa-miR-1260a, hsa-miR-371a-5p, hsa-miR-23a-3p, hsa-miR-3187-5p, hsa-miR-4447, hsa-miR-6130, hsa-miR-4446-3p, hsa-miR-4434, hsa-miR-1537-3p, hsa-miR-4711-5p, hsa-miR-140-5p, hsa-miR-6828-5p, hsa-miR-8071, hsa-miR-6756-5p, hsa-miR-5699-3p, hsa-let-7f-5p, hsa-miR-4472, hsa-miR-365b-3p, hsa-miR-2467-3p, hsa-miR-548ay-3p,
hsa-miR-3689a-3p, hsa-miR-214-3p, hsa-miR-6516-5p, hsa-miR-612, hsa-miR-455-3p, hsa-miR-204-5p, hsa-miR-129-5p, hsa-miR-519c-3p, hsa-miR-450a-1-3p, hsa-miR-6511a-5p, hsa-miR-17-5p, hsa-miR-4311, hsa-miR-1185-5p, hsa-miR-4538, hsa-miR-1275, hsa-miR-138-5p, hsa-miR-617, hsa-miR-4516, hsa-miR-7106-5p, hsa-miR-6766-5p, hsa-let-7c-5p, hsa-miR-6775-5p, hsa-miR-155-5p, hsa-miR-5682, hsa-miR-3689b-3p,
hsa-miR-193b-3p, hsa-miR-6878-5p, hsa-miR-3913-5p, hsa-miR-1224-3p, hsa-miR-6513-5p, hsa-miR-548d-3p, hsa-miR-3143, hsa-miR-2110, hsa-miR-6838-3p, hsa-miR-6867-5p, hsa-miR-3166, hsa-miR-196b-5p, hsa-miR-96-5p, hsa-miR-6745, hsa-miR-185-5p, hsa-miR-7847-3p, hsa-miR-4733-5p, hsa-miR-574-3p, hsa-miR-7154-3p, hsa-miR-4753-3p, hsa-miR-4728-5p, hsa-miR-7158-3p, hsa-miR-7113-5p, hsa-miR-6802-3p, hsa-miR-125b-5p,
hsa-miR-4468, hsa-miR-30c-2-3p, hsa-miR-5579-3p, hsa-miR-3692-3p, hsa-miR-34c-5p, hsa-let-7i-5p, hsa-miR-2278, hsa-miR-548ah-5p, hsa-miR-6746-5p, hsa-miR-3605-5p, hsa-miR-371b-5p, hsa-miR-4280, hsa-miR-708-5p, hsa-miR-34a-5p, hsa-miR-1827, hsa-let-7a-5p, hsa-miR-4743-5p, hsa-miR-3122, hsa-miR-6870-5p, hsa-miR-6859-5p, hsa-miR-3609, hsa-miR-548h-3p, hsa-miR-6860, hsa-miR-92a-3p, hsa-miR-182-5p,
hsa-miR-6748-3p, hsa-miR-6742-5p, hsa-miR-21-5p, hsa-miR-548z, hsa-miR-874-3p, hsa-miR-30a-5p, hsa-miR-197-3p, hsa-miR-4651, hsa-miR-6760-5p, hsa-miR-6886-3p, hsa-miR-6875-3p, hsa-miR-3125, hsa-miR-6721-5p, hsa-miR-9-5p, hsa-miR-324-5p, hsa-miR-6799-5p, hsa-miR-4723-5p, hsa-miR-30c-1-3p, hsa-miR-1276, hsa-miR-548bb-3p, hsa-miR-6845-3p, hsa-miR-6796-5p, hsa-miR-5698, hsa-miR-4458, hsa-miR-29c-3p,
hsa-miR-98-5p, hsa-miR-203a-3p, hsa-miR-6086, hsa-miR-8085, hsa-miR-3139, hsa-miR-939-3p, hsa-let-7e-5p, hsa-miR-6780a-5p, hsa-miR-93-5p, hsa-miR-3622a-5p, hsa-miR-129-2-3p, hsa-miR-519a-3p, hsa-miR-5010-3p, hsa-miR-548ac, hsa-miR-671-5p, hsa-miR-3664-5p, hsa-miR-661, hsa-miR-484, hsa-miR-4524b-3p, hsa-miR-3192-5p, hsa-miR-6127, hsa-miR-106b-5p, hsa-miR-6858-5p, hsa-miR-6510-3p, hsa-miR-4271,
hsa-miR-1255a, hsa-miR-486-3p, hsa-let-7b-5p, hsa-miR-4700-5p, hsa-miR-6090, hsa-miR-6873-3p, hsa-miR-6804-5p, hsa-miR-608, hsa-miR-4721, hsa-miR-5010-5p, hsa-miR-4500, hsa-miR-491-5p, hsa-miR-8485, hsa-miR-3646, hsa-miR-5192, hsa-miR-203b-3p, hsa-miR-3165, hsa-miR-6501-3p, hsa-miR-3672, hsa-miR-6134, hsa-miR-6780b-5p, hsa-miR-887-5p, hsa-miR-1323, hsa-miR-625-5p, hsa-miR-3679-5p,
hsa-miR-30b-3p, hsa-miR-4320, hsa-let-7d-5p, hsa-miR-196a-5p, hsa-miR-593-3p, hsa-miR-412-3p, hsa-miR-767-5p, hsa-miR-6873-5p, hsa-miR-4733-3p, hsa-miR-4781-5p, hsa-miR-5187-5p, hsa-miR-6864-3p, hsa-miR-6851-5p, hsa-miR-20a-5p, hsa-miR-28-5p, hsa-miR-196a-3p, hsa-miR-7160-5p, hsa-miR-149-3p, hsa-miR-3649, hsa-miR-5189-5p, hsa-miR-6883-5p, hsa-miR-4744, hsa-miR-4786-3p, hsa-miR-1260b, hsa-miR-92a-2-5p,
hsa-miR-1255b-5p, hsa-miR-372-5p, hsa-miR-1252-3p, hsa-miR-6894-5p, hsa-miR-6888-5p, hsa-miR-4687-5p, hsa-miR-6807-5p, hsa-miR-7111-5p, hsa-miR-335-5p, hsa-miR-6818-5p, hsa-miR-200c-3p, hsa-miR-129-1-3p, hsa-miR-6133, hsa-miR-200c-5p, hsa-miR-5186, hsa-miR-519d-3p, hsa-miR-26b-5p, hsa-miR-6829-5p, hsa-miR-29b-3p, hsa-miR-6129, hsa-miR-9-3p, hsa-miR-3151-5p, hsa-miR-1910-3p, hsa-miR-377-5p, hsa-miR-1236-3p,
hsa-miR-6788-5p, hsa-miR-6505-3p, hsa-miR-1224-5p, hsa-miR-4642, hsa-miR-4302, hsa-miR-25-3p, hsa-miR-744-5p, hsa-miR-766-5p, hsa-miR-4644, hsa-miR-888-5p, hsa-miR-199b-5p, hsa-miR-873-3p, hsa-miR-4695-5p, hsa-miR-6871-3p, hsa-miR-2392, hsa-miR-5090, hsa-miR-4522, hsa-miR-3612
